abnormal Muller cell morphology
Rattus norvegicus, Rat Genome Database, Mammalian Phenotype annotations

any structural anomaly of the elongated neuroglial cells that traverse all the layers of the retina and that act as supporting elements

Identifier: MP:0005547
Synonyms: abnormal Mueller cell morphology; abnormal Muller fiber morphology; abnormal Muller fibre morphology; abnormal Muller radial cell morphology
Parent terms: is a abnormal retina morphology; is a abnormal radial glial cell morphology

Genes whose perturbation gives this phenotype (1):
- Crb1 (crumbs cell polarity complex component 1): PMID:25878282
